Organism: Homo sapiens
Source: Enrichr library Virus-Host PPI P-HIPSTer 2020
Set type: human proteins that interact, or are predicted to interact, with a virus or viral protein
Resource: http://phipster.org/

Genes (116):
ACAP1 AGAP1 ALPK2 ANK1 ANK2 ANK3 ANKDD1A ANKHD1 ANKK1 ANKLE1 ANKRD13C ANKRD16 ANKRD24 ANKRD27 ANKRD28 ANKRD30B ANKRD33B ANKRD37 ANKRD44 ANKRD49 ANKRD52 ANKRD55 ANKRD60 ANKRD61 ANKRD65
ANKRD66 ANKS1A ANKS1B ANKS3 ANKS6 APP ARRB2 ASB10 ASB11 ASB12 ASB13 ASB14 ASB15 ASB18 ASB5 ASB6 ASB7 ATM BAG3 BARD1 BCAN BRCA1 BTNL10P BTNL2 BTNL8
BTNL9 CASKIN1 CD274 CD4 CDKN2A CLMP CRTAM CTNNB1 CTTNBP2 CXADR DAPK1 EGFR EHMT2 ESPN FANK1 FEM1B FEM1C FN1 GRB2 HACE1 HAPLN4 HLA-DMA ICOSLG IGSF8 ILK
INVS KIDINS220 LRIG2 LRIG3 MOG NECTIN3 NECTIN4 NFKB1 NFKB2 NFKBIA NFKBIE NOTCH1 PFAS PPP1R12A PPP1R12B PPP1R16A PPP1R16B PPP1R27 RB1 RBL1 RBL2 RIPK4 SLAMF7 SMAD3 SRC
STAT1 STAT3 TANC2 TNKS TNKS2 TNNI3K TTN UBC UBD USH1G VCAM1 VSIG2 VSIG4 VSIG8 VTCN1 ZDHHC13

Gene set: Human adenovirus Chiba_E086/2012 fiber (gene: L5)
